# nuclear RNA-directed RNA polymerase complex (GO:0031380)

Organism: Mus musculus
Source: miEAA, GO Annotations indirect mature

microRNAs (3):
- mmu-miR-17-5p
- mmu-miR-19b-3p
- mmu-miR-301b-3p
